# RUNX1 22343733 ChIP-Seq PBMC Human BoneMarrow

Organism: Homo sapiens
Source: Enrichr library ChEA 2022
Set type: target genes near binding peaks of a transcription factor in ChIP experiments
Resource: https://maayanlab.cloud/chea3/

Genes (748):
A2ML1, AAGAB, ABCA7, ABCB9, ABCF1, ABCG2, ABI2, ABITRAM, ABR, ACACA, ACSL1, ACVRL1, ADAMTSL2, ADCY1, ADIPOR1, ADNP, ADO, AEN, AGO1, AHNAK2, AKAP11, AKNAD1, ALAD, AMMECR1L, AMZ1,
ANAPC15, ANAPC5, ANGPTL8, ANK1, ANKHD1-EIF4EBP3, ANKRD24, ANKRD6, ANO1, ANO2, ANXA7, AP2A2, AP3S2, APC, APEX1, ARF6, ARFGAP1, ARHGAP24, ARHGAP8, ARHGEF1, ARMC8, ARPP21, ARSJ, ASGR2, ASPG, ASRGL1,
ATAT1, ATP2C2, ATP6V0A1, ATRIP, ATXN2L, AZIN1, BABAM1, BANP, BAZ1B, BCL6, BCL6B, BCLAF3, BCOR, BEST2, BFSP1, BHLHE40, BID, BRD4, BTBD2, BTN2A2, C1QTNF2, C1QTNF3, C1QTNF7, CA1, CA4,
CA7, CACNG2, CACTIN, CALHM1, CALN1, CAMKK2, CAMSAP3, CAPG, CAPN1, CARD14, CARD8, CBFB, CBS, CBX2, CBX5, CCDC117, CCDC120, CCDC152, CCDC170, CCDC196, CCDC6, CCDC61, CCL16, CCND3, CCNF,
CCNG1, CD4, CD58, CD70, CDC25B, CDC27, CDC42BPA, CDCP2, CDH11, CDH23, CDK2AP1, CDK5R2, CDR2L, CEP164, CES1, CFD, CFHR4, CHADL, CIAPIN1, CIMAP1A, CLASP1, CLC, CLCA4, CLIC4, CLIC5,
CLINT1, CLK1, CLPB, CNGB3, COL2A1, CPXM1, CRB1, CREB3L1, CRHBP, CRLS1, CSE1L, CSGALNACT2, CSNK2B, CTBP2, CUEDC2, CUX1, CUZD1, CXCR3, CXXC5, CYFIP2, CYP4X1, D2HGDH, DAND5, DAO, DBNDD2,
DCTN1, DCTN4, DEFB1, DEK, DENND3, DHRS7, DIRAS1, DIS3L2, DLX2, DNAH17, DNAI2, DNAJC28, DNAL1, DNAL4, DNHD1, DNMT1, DNTTIP2, DOCK7, DOK2, DOT1L, DPEP3, DPH1, DPYSL4, DRC12, DSCAM,
DTX4, DUSP1, DUSP11, DUSP13B, DYNC1H1, DZANK1, ECSCR, EGFL7, EHD1, EIF3CL, EIF3L, EML3, EMSY, EN2, ENDOG, EPN2, ERGIC1, ERMP1, ERVV-1, ETHE1, EVI5L, EXOC7, EXPH5, F12, FAM110D,
FAM13A, FAM186A, FAM220A, FAM3B, FAM3D, FAM53A, FBLIM1, FBXO31, FBXO6, FCER1A, FCSK, FDFT1, FEM1A, FEM1B, FGD2, FGF17, FKBP9, FLII, FNDC5, FOXF1, FOXP1, FOXRED2, FRMPD2, FUBP3, FUT2,
FZD9, GABRB3, GALNT16, GAPDH, GFER, GFM1, GIMAP6, GLI2, GLIS3, GLTP, GMNN, GNA11, GNB3, GNRH2, GOLGA6B, GOLGA6D, GORASP2, GOT1L1, GPATCH1, GPATCH11, GPR162, GPR20, GRAMD2A, GRIN2D, GRIP2,
GRK6, GTF2H1, GTF2IRD1, GUCA1A, GUK1, HACD1, HARBI1, HAUS6, HBA1, HDHD2, HID1, HIGD1B, HIVEP2, HLF, HM13, HNF4A, HNRNPLL, HOMEZ, HOOK2, HORMAD2, HOXA2, HOXA3, HOXC4, HPCAL1, HRNR,
HSH2D, HSPG2, HTR3B, HYAL1, IAH1, ICAM4, ICAM5, IER3IP1, IFITM3, IFT38, IGF1, IGLL5, IGLON5, IKBKB, IL3RA, ING4, INPP5E, IQCK, IQCN, IQSEC1, IRAK2, IRF1, IRF5, ISG20, ITGA4,
ITGA9, ITGAM, ITSN1, IVNS1ABP, IWS1, JAG2, JMJD1C, KCNA3, KCNAB2, KCNB1, KCNC4, KCNH4, KCNJ13, KCNJ6, KCNV2, KCP, KDM2B, KIF26A, KIF7, KIFAP3, KLK5, KMT2A, KNDC1, KPNA4, KREMEN1,
KRIT1, KRT15, KRT222, KRTAP2-1, KRTAP2-2, KSR1, LAMC1, LAS1L, LCE1A, LCE2B, LCN6, LCN9, LCT, LELP1, LENG1, LGALS16, LILRA1, LIMK2, LIMS1, LINGO4, LOXHD1, LPIN1, LRRC37A2, LRRC37A3, LRRC55,
LRRC71, LRRC74A, LRRFIP1, LTBP1, LTBP2, LTBP3, LTBP4, LURAP1L, LYPLA2, MACROH2A1, MAD1L1, MAGIX, MAGOHB, MAP1S, MAP2K3, MAP2K5, MAP3K11, MAP3K13, MAP7, MAPK14, MAPK8, MARK3, MATR3, MBNL2, MBOAT7,
MEAK7, MED15, MED16, METTL3, MFSD12, MFSD6, MFSD6L, MGAM2, MIB1, MICAL2, MIGA1, MKNK2, MLF1, MLN, MMP11, MOCS3, MORF4L1, MRAS, MROH1, MRPL54, MSH4, MSN, MTHFD2L, MTO1, MTTP,
MUC1, MUC4, MX2, MXD4, MXRA8, MYBPC3, MYCL, MYH11, MYL12A, MYL4, MYLK, MYO1F, MYSM1, NAALADL1, NACC2, NAPB, NATD1, NAV2, NBEAL2, NBPF1, NBPF6, NBPF8, NDUFC1, NECTIN1, NEK11,
NEURL1, NF1, NF2, NFASC, NFATC3, NFIX, NHERF1, NHSL3, NIF3L1, NKPD1, NKX2-3, NLRP11, NOL4, NPEPL1, NPEPPS, NPIPB3, NPIPB5, NRDE2, NRROS, NTPCR, NTSR2, NUDCD1, NUDT21, NUDT3, NUP153,
OBSCN, OGDH, OR10G7, OR10H4, OR1F1, OR2V2, OR4K14, OR4N5, OR6C65, ORC2, OSBPL5, P3H1, P3H3, P4HTM, PAFAH2, PAOX, PAPOLG, PAQR7, PCID2, PCIF1, PCM1, PCNX3, PDCD1LG2, PDE4A, PDE4C,
PDIA2, PEAK3, PF4, PGAP2, PGLYRP1, PGPEP1, PHYHD1, PIAS1, PIK3R1, PIK3R2, PKN1, PKP4, PLAC8, PLAGL1, PLCD4, PLEKHG5, PLEKHJ1, PLIN3, PLS3, PLSCR3, PNKP, POLA2, POLB, POLD1, POLE3,
POLRMT, POMP, POU2F1, PPARG, PPEF2, PPP1R13B, PPP1R2, PPP4C, PPP6R3, PRAG1, PRDM16, PRDX3, PRELID2, PRG2, PROK2, PRPF40B, PRPS1, PRR5, PRRC2B, PRSS53, PSMD6, PSPN, PTGER1, PTK6, PTRH1,
PXK, PXN, RAB11FIP4, RAB1A, RAD50, RAI1, RBFOX2, RBM17, RBP7, RCAN2, RCC1, RETREG3, RGN, RGPD5, RGS12, RHCE, RIN2, RMP64, RNASEH2A, RNF41, RORC, RPL7L1, RRAD, RSPH6A, RSPRY1,
RUFY1, RUFY4, RWDD1, S100P, SACK1G, SAT2, SBNO2, SCNN1A, SCRG1, SDE2, SEC14L6, SEMA3B, SEMA6A, SEPTIN9, SERINC2, SERPINA3, SESN1, SH3RF2, SH3TC2, SHARPIN, SHKBP1, SIPA1, SIPA1L1, SIRPA, SLC17A7,
SLC1A5, SLC22A10, SLC24A5, SLC25A22, SLC25A25, SLC27A5, SLC29A2, SLC38A8, SLC4A5, SLC4A8, SLC6A13, SLC6A7, SLC7A8, SLC9A8, SMARCA2, SMARCB1, SMARCE1, SMC2, SMTN, SNRNP40, SNX21, SNX27, SOAT1, SOHLH1, SP100,
SP140L, SPAAR, SPACA7, SPATA21, SPATC1, SPEM2, SPHK1, SPINK14, SPPL2C, SPSB2, SRMS, SRP72, SRPK3, SRRM3, ST3GAL2, ST3GAL5, STARD3, STARD9, STK11, STPG4, SUFU, SULT1E1, SUMF1, SYNE2, SYT12,
SYT8, SYTL2, TAFA5, TAGLN2, TAOK2, TARP, TBC1D10C, TBC1D23, TBC1D3B, TBX6, TCTN1, TESK2, THAP4, THBS1, THRAP3, THTPA, TIMM13, TJP2, TK2, TLCD2, TLK1, TLR7, TMEM143, TMEM154, TMEM163,
TMEM181, TMEM217, TMEM259, TMPRSS13, TMPRSS4, TNFRSF14, TNIP1, TNIP2, TNK2, TNNI2, TNP2, TNRC18, TNRC6C, TNS3, TOLLIP, TOP2A, TPCN2, TRHR, TRIB1, TRIB3, TRIM14, TRIM4, TRIM65, TRIM71, TSEN34,
TSPAN16, TTYH2, TUBGCP4, TVP23A, TYSND1, UBALD1, UBAP2L, UBE2J1, UBE2O, UBXN2A, UEVLD, UFM1, UNC5A, USP13, USP4, USP54, UTP14A, VAMP2, VASP, VDAC3, VPS13A, VRTN, VTI1B, WASF2, WBP1L,
WBP2, WDPCP, WDR91, WFIKKN1, WIPF3, WRNIP1, WWC2, WWC3, YARS1, YIPF5, YJEFN3, ZBED5, ZBED8, ZBTB49, ZC3H14, ZC3H6, ZC3H7A, ZCWPW1, ZDHHC19, ZDHHC23, ZFHX2, ZFP41, ZFYVE16, ZFYVE21, ZMIZ2,
ZNF106, ZNF19, ZNF211, ZNF281, ZNF365, ZNF366, ZNF425, ZNF439, ZNF471, ZNF493, ZNF564, ZNF57, ZNF706, ZNF732, ZNF746, ZNF764, ZNF80, ZNF829, ZNF843, ZSCAN23, ZSCAN32, ZSCAN5A, ZWILCH

Study: PMID:22343733
